# KBTBD6

Organism: Homo sapiens
Source: miEAA, NPInter mature

microRNAs (4):
- hsa-miR-1283
- hsa-miR-10b-3p
- hsa-miR-500a-3p
- hsa-miR-302c-3p
